Organism: Saccharomyces cerevisiae S288C
Source: Alliance of Genome Resources disease annotations
Evidence codes: IEA electronic annotation; IMP mutant phenotype; ISS sequence or structural similarity

Associated genes (40):
- BCK1 (mitogen-activated protein kinase kinase kinase BCK1): implicated via orthology, IEA based on MAP3K8 (Hsa)
- BUD2 (GTPase-activating protein BUD2): implicated via orthology, IEA based on DAB2IP (Hsa)
- CIN8 (kinesin motor protein CIN8): implicated, ISS based on KIF11 (Hsa) PMID:28510357
- CKS1 (cyclin-dependent protein kinase regulatory subunit CKS1): implicated, ISS based on CKS1B (Hsa) PMID:27558135
- ECO1 (Eco1p): marker via orthology, IEA based on ESCO2 (Hsa)
- EST2 (telomerase reverse transcriptase): marker via orthology, IEA based on TERT (Hsa)
- FAA1 (long-chain fatty acid-CoA ligase FAA1): marker via orthology, IEA based on ACSL3 (Hsa)
- FAA3 (long-chain fatty acid-CoA ligase FAA3): marker via orthology, IEA based on ACSL3 (Hsa)
- FAA4 (long-chain fatty acid-CoA ligase FAA4): marker via orthology, IEA based on ACSL3 (Hsa)
- FKH1 (forkhead family transcription factor FKH1): implicated via orthology, IEA based on FOXA1 (Hsa)
- GAT1 (Gat1p): marker via orthology, IEA based on GATA1 (Hsa)
- GIS1 (histone demethylase GIS1): marker via orthology, IEA based on KDM4A (Hsa), KDM4B (Hsa)
- GTT2 (glutathione transferase GTT2): implicated via orthology, IEA based on GSTT1 (Hsa)
- GZF3 (Gzf3p): marker via orthology, IEA based on GATA1 (Hsa)
- HSH49 (U2 snRNP complex subunit HSH49): implicated via orthology, IEA based on SF3B4 (Hsa)
- IDP2 (isocitrate dehydrogenase (NADP(+)) IDP2): implicated via orthology, IEA based on IDH2 (Hsa)
- IDP3 (isocitrate dehydrogenase (NADP(+)) IDP3): implicated via orthology, IEA based on IDH2 (Hsa)
- MEC1 (protein kinase MEC1): implicated via orthology, IEA based on ATR (Hsa)
- MLH1 (mismatch repair ATPase MLH1): implicated via orthology, IEA based on MLH1 (Hsa)
- MLP1 (Mlp1p): implicated, IMP PMID:34793452; ISS based on TPR (Hsa) PMID:34793452
- MLP2 (Mlp2p): implicated, IMP PMID:34793452; ISS based on TPR (Hsa) PMID:34793452
- MOD5 (tRNA dimethylallyltransferase): implicated, ISS based on TRIT1 (Hsa) PMID:15870694
- MSH2 (mismatch repair ATPase MSH2): implicated via orthology, IEA based on MSH2 (Hsa)
- NPL3 (mRNA-binding protein NPL3): marker via orthology, IEA based on SRSF6 (Hsa)
- POL2 (DNA polymerase epsilon catalytic subunit): implicated, IMP PMID:29352080; ISS based on POLE (Hsa) PMID:29352080 | implicated via orthology, IEA based on POLE (Hsa)
- RAD2 (ssDNA endodeoxyribonuclease RAD2): marker via orthology, IEA based on ERCC5 (Hsa)
- RAD26 (DNA-dependent ATPase RAD26): implicated via orthology, IEA based on ERCC6 (Hsa)
- RAD4 (Rad4p): implicated via orthology, IEA based on Xpc (Mmu); IEA based on XPC (Hsa)
- RAD52 (recombinase RAD52): implicated via orthology, IEA based on RAD52 (Hsa)
- RAT1 (ssRNA exonuclease RAT1): implicated via orthology, IEA based on XRN2 (Hsa)
- RLM1 (Rlm1p): marker via orthology, IEA based on MEF2D (Hsa)
- RNY1 (ribonuclease T2): implicated via orthology, IEA based on RNASET2 (Hsa)
- RPH1 (Rph1p): marker via orthology, IEA based on KDM4A (Hsa), KDM4B (Hsa)
- SAM1 (methionine adenosyltransferase SAM1): implicated via orthology, IEA based on MAT2A (Hsa)
- SAM2 (methionine adenosyltransferase SAM2): implicated via orthology, IEA based on MAT2A (Hsa)
- SMP1 (Smp1p): marker via orthology, IEA based on MEF2D (Hsa)
- SOD2 (superoxide dismutase SOD2): implicated via orthology, IEA based on SOD2 (Hsa)
- TPD3 (protein phosphatase 2A structural subunit TPD3): implicated via orthology, IEA based on PPP2R1B (Hsa)
- TSC11 (TORC2 complex subunit TSC11): implicated via orthology, IEA based on RICTOR (Hsa)
- YHP1 (Yhp1p): implicated via orthology, IEA based on SHOX2 (Hsa)

Further genes annotated to more specific terms (97):
- SDH3 (succinate dehydrogenase cytochrome b subunit SDH3)
- AAH1 (adenine deaminase)
- TEP1 (putative phosphatidylinositol-3,4,5-trisphosphate 3-phosphatase)
- SDP1 (mitogen-activated protein kinase tyrosine protein phosphatase SDP1)
- MSN5 (karyopherin MSN5)
- PKH2 (serine/threonine protein kinase PKH2)
- SSA1 (Hsp70 family ATPase SSA1)
- PSR1 (phosphatase)
- YCF1 (ATP-binding cassette glutathione S-conjugate transporter YCF1)
- RNR2 (ribonucleotide-diphosphate reductase subunit RNR2)
- SWT21 (Swt21p)
- NUF2 (kinetochore-associated Ndc80 complex subunit NUF2)
- COY1 (CCAAT displacement transcription factor COY1)
- SCH9 (serine/threonine protein kinase SCH9)
- GCN5 (histone acetyltransferase GCN5)
- NDC80 (kinetochore-associated Ndc80 complex subunit NDC80)
- PTP3 (tyrosine protein phosphatase PTP3)
- SNF1 (AMP-activated serine/threonine-protein kinase catalytic subunit SNF1)
- BRN1 (condensin subunit BRN1)
- YPR1 (trifunctional aldehyde reductase/carbonyl reductase (NADPH)/glucose 1-dehydrogenase (NADP(+)) YPR1)
- CYC7 (cytochrome c isoform 2)
- RAD3 (TFIIH/NER complex ATP-dependent 5'-3' DNA helicase subunit RAD3)
- URA6 (bifunctional uridylate/adenylate kinase)
- STE7 (mitogen-activated protein kinase kinase STE7)
- RSC1 (RSC subunit protein RSC1)
- PKC1 (protein kinase C)
- NOP13 (Nop13p)
- SET2 (histone methyltransferase SET2)
- IRA1 (GTPase-activating protein IRA1)
- RNR3 (ribonucleotide-diphosphate reductase subunit RNR3)
- GPA1 (guanine nucleotide-binding protein subunit alpha)
- JHD2 (histone demethylase)
- SHH3 (protein SHH3)
- STE6 (ATP-binding cassette a-factor transporter STE6)
- SIR2 (NAD-dependent histone deacetylase SIR2)
- HCM1 (Hcm1p)
- CYC8 (transcription regulator CYC8)
- RAD10 (DNA repair protein RAD10)
- HOS2 (histone deacetylase HOS2)
- ECM5 (Ecm5p)
- MSH5 (MutS family protein MSH5)
- SSL2 (TFIIH/NER complex ATPase/helicase subunit SSL2)
- TOR1 (phosphatidylinositol kinase-related protein kinase TOR1)
- FUM1 (fumarase FUM1)
- CYC1 (cytochrome c isoform 1)
- SSA2 (Hsp70 family chaperone SSA2)
- CTS2 (putative chitinase)
- STE13 (Ste13p)
- IDP1 (isocitrate dehydrogenase (NADP(+)) IDP1)
- PSR2 (putative phosphatase)
- GPA2 (guanine nucleotide-binding protein subunit alpha)
- PBS2 (mitogen-activated protein kinase kinase PBS2)
- TOR2 (phosphatidylinositol kinase-related protein kinase TOR2)
- EFT1 (elongation factor 2)
- HNT2 (bis(5'-adenosyl)-triphosphatase)
- SDH9 (succinate dehydrogenase SDH9)
- YJL070C (metallo-dependent hydrolase superfamily protein)
- TUB2 (beta-tubulin)
- FMS1 (polyamine oxidase)
- ARC15 (Arc15p)
- TEL1 (DNA-binding protein kinase TEL1)
- CAK1 (cyclin-dependent protein kinase-activating kinase CAK1)
- CDC15 (serine/threonine protein kinase CDC15)
- NMA111 (Nma111p)
- SDH1 (succinate dehydrogenase flavoprotein subunit SDH1)
- JHD1
- MSH3 (mismatch repair protein MSH3)
- MCD1 (kleisin alpha)
- MET13 (methylenetetrahydrofolate reductase (NAD(P)H) MET13)
- PKH1 (serine/threonine protein kinase PKH1)
- PTP1 (tyrosine protein phosphatase PTP1)
- SPE2 (adenosylmethionine decarboxylase SPE2)
- TUB3 (alpha-tubulin TUB3)
- APC2 (anaphase promoting complex subunit 2)
- MUP1 (Mup1p)
- SSA4 (Hsp70 family chaperone SSA4)
- TOP2 (DNA topoisomerase 2)
- CDC73 (Cdc73p)
- RNR1 (ribonucleotide-diphosphate reductase subunit RNR1)
- ERV46 (retrograde cargo receptor ERV46)
- EFT2 (elongation factor 2)
- SMB1 (mRNA splicing protein SMB1)
- SNF2 (SWI/SNF catalytic subunit SNF2)
- MET12 (methylenetetrahydrofolate reductase (NAD(P)H) MET12)
- RSC2 (Rsc2p)
- CRM1 (exportin CRM1)
- RLI1 (Fe-S cluster-binding ribosome biosynthesis protein)
- SSA3 (Hsp70 family ATPase SSA3)
- PLC1 (phosphatidylinositol phospholipase C)
- HST1 (histone deacetylase HST1)
- RNR4 (ribonucleotide-diphosphate reductase subunit RNR4)
- IRA2 (Ras GTPase activating protein IRA2)
- GCY1 (glycerol 2-dehydrogenase (NADP(+)) GCY1)
- SME1 (mRNA splicing protein SME1)
- CDD1 (cytidine deaminase)
- STH1 (RSC chromatin remodeling complex ATPase subunit STH1)
- AMD1 (AMP deaminase)

Disease: lung cancer
A respiratory system cancer that is located in the lung.
Identifier: DOID:1324
Synonyms: cancer of lung; cancer of the lung; lung cancers; MAP3K8-RELATED CONDITION; PPP2R1B-RELATED CONDITION; pulmonary cancer
Parent terms: is a respiratory system cancer; is a Lung Neoplasms
Child terms with annotated genes: bronchus cancer (112); lung carcinoma (113); pulmonary neuroendocrine tumor (1)
